Organism: Caenorhabditis elegans
Source: WormBase phenotype annotations

Genes whose perturbation gives this phenotype (4):
- tba-2 (Tubulin alpha-2 chain): (RNAi) WBPaper00059214
- tba-4 (Tubulin alpha chain): (RNAi) WBPaper00059214
- tbb-1 (Tubulin beta chain): (RNAi) WBPaper00059214
- tbb-2 (Tubulin beta-2 chain): (RNAi) WBPaper00059214

Phenotype: decreased recruitment of actin upon wounding
Animals exhibit decreased recruitment of actin to a site of injury, compared to controls.
Identifier: WBPhenotype:0002622
Synonyms: decreased recruitment of actin upon injury
Parent terms: is a actin cytoskeleton dynamics phenotype; is a response to injury variant
